Organism: Homo sapiens
Source: DISEASES (Jensen lab), knowledge channel; confidence from 1 to 5

Genes annotated directly: confidence 5, MedlinePlus (36):
MXI1, FGFR2, ZFHX3, ELAC2, AR, CD82, MSR1, CDH1, KLF6, ITGA6, BRCA1, HOXB13, MAD1L1, GNMT, RNASEL, TGFBR1, FGFR4, NBN, EPHB2, BRCA2, WT1, HNF1B, WRN, IGF2, EP300,
PCNT, MSMB, SRD5A2, LRP2, EHBP1, CHEK2, PTEN, EZH2, PLXNB1, MED12, STAT3

Term: ICD10:C63
